Organism: Homo sapiens
Source: Enrichr library Rummagene signatures
Set type: gene sets mined from supplementary tables of open-access papers
Resource: https://rummagene.com/

Labelled up (103):
ADK, ADRM1, AHNAK, AHNAK2, AKT2, ANXA4, ANXA6, ARCN1, ARL1, ARPC1A, ARPC1B, ART1, ASPH, CAMK2D, CAPG, CARNS1, CAST, CAV3, CAVIN4, CDH13, CFL2, CLTC, CMBL, COBL, COPA,
CSRP3, DDT, DDTL, DDX3Y, DIAPH1, DRG2, DUSP29, DYSF, EEF1A1, EEF1A1P5, EIF5B, ERGIC1, ESYT2, FABP3, FARSA, FLNC, FMOD, FSD2, H1-0, H1-4, HSPB3, HSPB7, ITGB4, ITSN1, JSRP1,
KCTD12, KLHL40, LDHD, LMNA, MAP4, MAPRE3, MTDH, MYBPH, NPM1, NQO2, NUCLEOLIN, OGA, OGFOD1, OXSR1, PA2G4, PACSIN3, PADI2, PARP3, PDAP1, PDLIM3, PLIN3, PPM1B, PPP5C, PRKAA1, PURA,
PZP, RAB3GAP2, RPL13, RPL14, RPL18, RPL22, RPL27A, RPL31, RPL3L, RPLP0, RPLP0P6, RPLP2, RPS6, SEC31A, SERPINH1, SQSTM1, TBCB, TFRC, THBS4, TMEM43, TPP2, TRDN, TRIM72, TUBA4A, TUBA8,
TUBB6, WIPI1, XIRP1

Gene set: PMC6509138-42003 2019 405 MOESM4 ESM.xlsx-Comparison TASol-exclusively Up In TA
Study: PMC6509138
